# Hepatic encephalopathy

Organism: Rattus norvegicus
Source: miEAA, MNDR mature

microRNAs (37):
rno-miR-132-5p, rno-miR-101b-3p, rno-miR-666-5p, rno-miR-384-5p, rno-miR-674-5p, rno-miR-3473, rno-miR-155-5p, rno-miR-16-5p, rno-miR-551b-3p, rno-miR-347, rno-miR-543-5p, rno-miR-412-3p, rno-miR-425-5p, rno-let-7e-5p, rno-miR-26b-3p, rno-miR-21-5p, rno-miR-31a-5p, rno-miR-1306-3p, rno-miR-22-3p, rno-miR-504, rno-miR-7a-2-3p, rno-miR-186-5p, rno-miR-34a-3p, rno-miR-199a-3p, rno-miR-362-5p,
rno-miR-409a-5p, rno-let-7a-1-3p, rno-miR-129-2-3p, rno-miR-138-5p, rno-miR-103-3p, rno-miR-1193-3p, rno-miR-429, rno-miR-130a-3p, rno-miR-15b-3p, rno-miR-212-3p, rno-miR-339-5p, rno-miR-24-1-5p
